Organism: Rattus norvegicus
Source: Gene Ontology annotations
Aspect: biological process
Evidence codes: IEA electronic annotation

Genes annotated directly (1):
- Abcd1 (ATP binding cassette subfamily D member 1): involved in, IEA

Further genes annotated to more specific terms (2):
- Slc25a47 (solute carrier family 25, member 47)
- Slc33a1 (solute carrier family 33 member 1)

GO term: fatty-acyl-CoA transport
The directed movement of fatty acyl coenzyme A into, out of or within a cell, or between cells, by means of some agent such as a transporter or pore. Fatty acyl coenzyme A is an acyl group linked to 3'-phosphoadenosine-(5')diphospho(4')pantatheine (coenzyme A).
Identifier: GO:0015916
Synonyms: fatty acyl CoA transport; fatty acyl coenzyme A transport; fatty acyl-CoA transport
Parent terms: is a organophosphate ester transport; is a nucleobase-containing compound transport; is a thioester transport
Child terms with annotated genes: acetyl-CoA transport (2)
